regulation of cell morphogenesis involved in differentiation (GO:0010769)
Caenorhabditis elegans, WormEnrichr library GO Biological Process AutoRIF Predicted zscore

Set type: genes predicted for the term from their co-expression with genes already linked to it

Genes (200):
asd-2 dyf-1 sdn-1 bkip-1 ncam-1 zag-1 cutl-24 R03H10.2 osm-12 madd-2 bbs-1 ZK512.1 dgn-1 C29H12.6 F54E4.3 C48B4.3 sup-12 T14B1.1 lntl-1 inx-5 vab-3 nab-1 clc-6 eva-1 ttyh-1
ifta-2 wrk-1 ifa-3 F53B3.5 F52G3.1 bbs-9 F07A5.4 F32D1.3 del-2 mks-3 Y67D8C.9 cutl-28 arrd-4 sup-37 ceh-22 chts-1 W03G11.4 F10G8.8 sym-2 ltd-1 marc-4 rgs-1 T28D6.4 T19C4.1 Y22D7AL.6
F13E9.11 his-41 mec-8 ldb-1 calf-1 B0198.3 rrc-1 unc-3 pha-4 atgp-1 che-2 hst-3.2 twf-2 W04A8.4 unc-86 B0353.1 pros-1 eri-12 apl-1 F14B4.1 mig-10 ptp-1 miz-1 K09F5.6 F11D5.1
ptp-3 kin-29 igcm-4 rhgf-2 Y64G10A.7 C03A3.1 W06H8.6 ceh-34 tlp-1 jbts-14 faxc-1 nsy-4 ttbk-7 C35E7.4 atf-2 exc-7 unc-83 ceh-31 hlb-1 ptr-5 syd-1 che-13 nep-16 C17G1.5 rig-1
nphp-1 nhr-56 lim-7 C44H9.7 bam-2 pmk-3 C11H1.7 lron-11 kal-1 flcn-1 mps-2 Y73F8A.5 egl-30 plx-2 fmil-1 rig-5 syg-1 F47G4.4 C56G2.4 nlr-1 dyf-7 F38B6.6 unc-24 sfrp-1 jmjd-3.1
insc-1 zig-8 lin-17 unc-30 dma-1 dmd-5 arl-3 cdh-9 tsp-17 dyf-18 ceh-48 syg-2 smp-1 F33G12.6 set-19 Y110A2AL.4 F26E4.3 cutl-26 stn-2 magu-2 F20C5.6 syd-9 cwn-2 mab-21 C02B10.3
eat-16 lin-11 F59B2.8 agr-1 F57A8.1 ast-1 fkb-7 gogo-1 ceh-20 unc-6 sad-1 bbs-2 ftt-2 T13C2.3 Y116A8C.3 efn-2 ttx-1 dsh-1 C32D5.7 inx-12 zchc-1A tag-278 ZK287.1 scpl-3 ift-20
rabr-1 lrch-1 unc-115 C11E4.6 uig-1 F28E10.1 dmd-4 F45E1.1 acy-1 ceh-6 frm-2 syd-2 ugt-50 daf-19 C16H3.3 tbc-7 cutl-3 C05E11.3 F42C5.9 tbx-2 dep-1 egl-46 rga-2 ddr-2 C08F1.11
